YAE1 (Homo sapiens): relations recorded in curated interaction databases

YAE1 interacts with ABCE1 (BioGRID) [PMID 25659154, 35271311]; APP (BioGRID) [PMID 21832049]; BBS10 (IntAct/BioGRID) [PMID 21900206]; CEP126 (IntAct/BioGRID/HPRD) [PMID 16169070, 21900206]; CHD3 (IntAct/BioGRID/HPRD) [PMID 16169070, 21900206]; CIAO1 (BioGRID) [PMID 23891004]; CIAO2B (BioGRID) [PMID 23891004]; COPS5 (IntAct/BioGRID) [PMID 21145461]; CRMP1 (IntAct/BioGRID) [PMID 21900206]; CUL2 (IntAct/BioGRID) [PMID 21145461]; CUL3 (IntAct/BioGRID) [PMID 21145461, 35563538]; EXOC7 (IntAct/BioGRID) [PMID 32296183]; GABARAP (IntAct) [PMID 20562859]; GABARAPL1 (IntAct) [PMID 20562859]; GABARAPL2 (IntAct) [PMID 20562859]; HAUS5 (IntAct/BioGRID) [PMID 21900206]; HNRNPA2B1 (IntAct/BioGRID) [PMID 21900206]; LTO1 (IntAct/BioGRID) [PMID 23318452, 32296183]; MAP1LC3A (IntAct) [PMID 20562859]; MAP1LC3B (IntAct) [PMID 20562859]; MCF2L (IntAct/BioGRID) [PMID 21900206]; METTL18 (IntAct/BioGRID) [PMID 21900206]; NACAD (IntAct/BioGRID) [PMID 21900206]; NAT14 (IntAct/BioGRID) [PMID 21900206]; SERPINA4 (IntAct/BioGRID) [PMID 21900206].
YAE1 interacts with SLC25A33 (IntAct/BioGRID) [PMID 21900206]; TPD52L1 (IntAct/BioGRID/HPRD) [PMID 16169070]; USP53 (IntAct/BioGRID) [PMID 19615732]; VIM (IntAct/BioGRID/HPRD) [PMID 16169070, 21900206]; XPO1 (BioGRID) [PMID 26673895]; ZNF579 (IntAct/BioGRID) [PMID 21900206].